Set: CSNK2B
Organism: Homo sapiens
Source: Harmonizome dataset KEA Substrates of Kinases
Set type: kinase
Association: substrate-kinase associations from low-throughput or high-throughput phosphoproteomics data
Measurement: association by data aggregation
casein kinase 2, beta polypeptide. This gene encodes the beta subunit of casein kinase II, a ubiquitous protein kinase which regulates metabolic pathways, signal transduction, transcription, translation, and replication. The enzyme is composed of three subunits, alpha, alpha prime and beta, which form a tetrameric holoenzyme. The alpha and alpha prime subunits are catalytic, while the beta subunit serves regulatory functions. The enzyme localizes to the endoplasmic reticulum and the Golgi apparatus. Two transcript variants encoding different isoforms have been found for this gene. [provided by RefSeq, Sep 2013] (NCBI Entrez Gene Database, 1460)
Link: http://www.ncbi.nlm.nih.gov/gene/1460

Genes (43):
BID, BRCA1, BTF3, CD163, CDC25B, CDC34, CDKN1A, COIL, CSNK2A1, CSNK2B, CTDP1, CTNNB1, EIF2S2, EIF5, ESR1, FAF1, FGF1, FGF2, FIBP, FKBP3, GADD45GIP1, HOXB6, IRS1, LYST, MBD4,
MME, NCF1, NOLC1, OCLN, PIN1, PRNP, RNF7, RPL41, RPL5, SHMT1, SHMT2, SRPK1, TERF1, TOP2B, TP53, USO1, ZNF44, ZNHIT1
